Organism: Rattus norvegicus
Source: miEAA, miRWalk GO mature

microRNAs (1):
- rno-miR-31a-5p

microRNA set: GO0031290 retinal ganglion cell axon guidance
